Organism: Mus musculus
Source: Gene Ontology annotations
Aspect: biological process
Evidence codes: IDA direct assay; IMP mutant phenotype; ISO sequence orthology

Genes annotated directly (7):
- Cdon (cell adhesion associated, oncogene regulated): acts upstream of or within, ISO PMID:11782431
- Tgfb1 (transforming growth factor, beta 1): acts upstream of or within, IDA PMID:11711431
- Lox (lysyl oxidase): acts upstream of or within, IMP PMID:25715398
- Smad3 (SMAD family member 3): acts upstream of or within, IDA PMID:11711431
- Cenpf (centromere protein F): acts upstream of or within, IDA PMID:10373470
- Boc (BOC cell adhesion associated, oncogene regulated): acts upstream of or within, ISO PMID:11782431
- Rpl3l (ribosomal protein L3-like): involved in, IMP PMID:34081545

Further genes annotated to more specific terms (45):
- Actn3 (actinin alpha 3)
- Adrb2 (adrenergic receptor, beta 2)
- Bcl2 (B cell leukemia/lymphoma 2)
- Bdnf (brain derived neurotrophic factor)
- Bmp4 (bone morphogenetic protein 4)
- Creb1 (cAMP responsive element binding protein 1)
- Ctnnb1 (catenin beta 1)
- Dll1 (delta like canonical Notch ligand 1)
- Erbb3 (erb-b2 receptor tyrosine kinase 3)
- Fgf3 (fibroblast growth factor 3)
- Fgf8 (fibroblast growth factor 8)
- Gja1 (gap junction protein, alpha 1)
- Hdac5 (histone deacetylase 5)
- Hdac7 (histone deacetylase 7)
- Hdac9 (histone deacetylase 9)
- Hmgcr (3-hydroxy-3-methylglutaryl-Coenzyme A reductase)
- Igf2 (insulin-like growth factor 2)
- Jph2 (junctophilin 2)
- Lef1 (lymphoid enhancer binding factor 1)
- Lmod3 (leiomodin 3 (fetal))
- Luc7l (Luc7-like)
- Mef2c (myocyte enhancer factor 2C)
- Megf10 (multiple EGF-like-domains 10)
- Mir214 (microRNA 214)
- Mrtfb (myocardin related transcription factor B)
- Mtm1 (X-linked myotubular myopathy gene 1)
- Myf5 (myogenic factor 5)
- Myf6 (myogenic factor 6)
- Myod1 (myogenic differentiation 1)
- Myog (myogenin)
- Nras (Nras proto-oncogene, GTPase)
- Prkaa1 (protein kinase, AMP-activated, alpha 1 catalytic subunit)
- Rps6kb1 (ribosomal protein S6 kinase B1)
- Shh (sonic hedgehog signaling molecule)
- Shox2 (SHOX homeobox 2)
- Sirt2 (sirtuin 2)
- Sox15 (SRY (sex determining region Y)-box 15)
- Tcf7l2 (transcription factor 7 like 2, T cell specific, HMG box)
- Tsc22d3 (TSC22 domain family, member 3)
- Twist1 (twist basic helix-loop-helix transcription factor 1)
- Usp19 (ubiquitin specific peptidase 19)
- Usp2 (ubiquitin specific peptidase 2)
- Wnt10b (WNT family member 10B)
- Wnt3a (WNT family member 3A)
- Ybx3 (Y box protein 3)

GO term: regulation of striated muscle tissue development
Any process that modulates the frequency, rate or extent of striated muscle development.
Identifier: GO:0016202
Parent terms: is a regulation of muscle organ development; is a regulation of muscle tissue development
Regulates: regulates striated muscle tissue development
Child terms with annotated genes: negative regulation of striated muscle tissue development (18); positive regulation of striated muscle tissue development (26); regulation of skeletal muscle tissue development (31); regulation of cardiac muscle tissue development (5)
